# PMC5817809 F1

Organism: Homo sapiens
Source: Enrichr library PFOCR Pathways 2023
Set type: genes read from a pathway figure of a published paper
Resource: https://pfocr.wikipathways.org/

Genes (27):
- LDHC (lactate dehydrogenase C)
- ALDOC (aldolase, fructose-bisphosphate C)
- PFKFB2 (6-phosphofructo-2-kinase/fructose-2,6-biphosphatase 2)
- ENO1B
- HK1 (hexokinase 1)
- ALDOB (aldolase, fructose-bisphosphate B)
- ENO3 (enolase 3)
- PKLR (pyruvate kinase L/R)
- HK2 (hexokinase 2)
- ENO2 (enolase 2)
- ENO1 (enolase 1)
- FBP2 (fructose-bisphosphatase 2)
- PGAM1 (phosphoglycerate mutase 1)
- PFKP (phosphofructokinase, platelet)
- PFKL (phosphofructokinase, liver type)
- MYC (MYC proto-oncogene, bHLH transcription factor)
- PIGQ (phosphatidylinositol glycan anchor biosynthesis class Q)
- PGAM2 (phosphoglycerate mutase 2)
- HK3 (hexokinase 3)
- PFKM (phosphofructokinase, muscle)
- ALDOA (aldolase, fructose-bisphosphate A)
- LDHB (lactate dehydrogenase B)
- TIGAR (TP53 induced glycolysis regulatory phosphatase)
- LDHA (lactate dehydrogenase A)
- TPI1 (triosephosphate isomerase 1)
- FBP1 (fructose-bisphosphatase 1)
- GPI (glucose-6-phosphate isomerase)

Study: PMC5817809
